Organism: Canis lupus familiaris
Source: Gene Ontology annotations
Aspect: biological process
Evidence codes: IEA electronic annotation

Genes annotated directly (1):
- RAB33B (RAB33B, member RAS oncogene family): involved in, IEA

GO term: negative regulation of constitutive secretory pathway
Any process that stops, prevents or reduces the frequency, rate or extent of constitutive secretory pathway.
Identifier: GO:1903434
Synonyms: down regulation of constitutive secretory pathway; down-regulation of constitutive secretory pathway; downregulation of constitutive secretory pathway
Parent terms: is a negative regulation of exocytosis; is a regulation of constitutive secretory pathway
Regulates: negatively regulates constitutive secretory pathway
